Organism: Homo sapiens
Source: Harmonizome dataset DISEASES Text-mining Gene-Disease Association Evidence Scores
Set type: disease
Association: gene-disease associations from automated text-mining of biomedical literature
Measurement: association by text-mining

Genes (18):
- SETD2 (SET domain containing 2, histone lysine methyltransferase)
- SETD1A (SET domain containing 1A, histone lysine methyltransferase)
- CXCL5 (C-X-C motif chemokine ligand 5)
- TES (testin LIM domain protein)
- CFB (complement factor B)
- DNM2 (dynamin 2)
- CXCL1 (C-X-C motif chemokine ligand 1)
- TNFRSF1B (TNF receptor superfamily member 1B)
- C5AR1 (complement C5a receptor 1)
- MAP2 (microtubule associated protein 2)
- NOS2 (nitric oxide synthase 2)
- TNF (tumor necrosis factor)
- AQP4 (aquaporin 4)
- ASRGL1 (asparaginase and isoaspartyl peptidase 1)
- MUC5B (mucin 5B, oligomeric mucus/gel-forming)
- GFAP (glial fibrillary acidic protein)
- CASP3 (caspase 3)
- PRTN3 (proteinase 3)

Set: cerebritis
